transferase activity
Macaca mulatta, Gene Ontology annotations

Catalysis of the transfer of a group, e.g. a methyl group, glycosyl group, acyl group, phosphorus-containing, or other groups, from one compound (generally regarded as the donor) to another compound (generally regarded as the acceptor). Transferase is the systematic name for any enzyme of EC class 2.

Identifier: GO:0016740
Parent terms: is a catalytic activity
Child terms with annotated genes: transferase activity, transferring one-carbon groups (201); transketolase or transaldolase activity (5); acyltransferase activity (697); glycosyltransferase activity (255); transferase activity, transferring alkyl or aryl (other than methyl) groups (63); transferase activity, transferring nitrogenous groups (23); transferase activity, transferring phosphorus-containing groups (884); transferase activity, transferring sulphur-containing groups (66); selenotransferase activity (1); molybdopterin molybdotransferase activity (1); microtubule plus end polymerase activity (2); cholesterol-protein transferase activity (1); tRNA 5-taurinomethyluridine synthase activity (1)
Aspect: molecular function
Further genes annotated only to more specific terms: 1588
Evidence codes: IBA biological aspect of ancestor; IEA electronic annotation

Genes annotated directly (1):
- FTCDNL1 (formiminotransferase cyclodeaminase N-terminal like): enables, IEA; IBA

Genes annotated directly: enables, IEA (587):
A0A1D5QW44, A0A5F7Z8Z3, A0A5F7ZA72, A0A5F7ZBV9, A0A5F7ZDG8, A0A5F7ZIA3, A0A5F7ZKA1, A0A5F7ZPG5, A0A5F7ZV64, A0A5F7ZX02, A0A5F7ZY91, A0A5F7ZZ33, A0A5F7ZZ89, A0A5F8A103, A0A5F8A3Q1, A0A5F8A5A2, A0A5F8A759, A0A5F8A7E5, A0A5F8AFW1, A0A5F8AGL5, A0A5F8AGV2, A0A5F8ALF4, A0A5F8ALL2, A0A5F8AR17, A0A5F8ARJ5,
AAK1, AANAT, ABL1, ABL2, ACAA1, ACVR1, ACVR1B, ACVR1C, ACVR2A, ACVR2B, ACVRL1, ADCY4, ADPGK, AGK, AKT1, AKT2, AKT3, ALAS1, ALAS2, ALK, ARAF, ATAT1, ATM, ATP2C1, ATR,
AURKA, AURKB, AURKC, AXL, BCKDK, BHMT2, BMP2K, BMPR1A, BMPR1B, BMX, BRAF, BRSK1, BRSK2, BTK, BUB1, CAMK1, CAMK1D, CAMK1G, CAMK2A, CAMK2B, CAMK2D, CAMK2G, CAMK4, CAMKK1, CAMKK2,
CASK, CDC42BPA, CDC42BPB, CDC42BPG, CDC7, CDK1, CDK10, CDK11, CDK12, CDK13, CDK14, CDK15, CDK16, CDK17, CDK18, CDK19, CDK2, CDK20, CDK3, CDK4, CDK5, CDK5RAP1, CDK6, CDK7, CDK8,
CDK9, CDKAL1, CDKL1, CDKL2, CDKL3, CDKL5, CERK, CERKL, CHEK2, CHUK, CILK1, CIT, CLK1, CLK2, CLK3, CLK4, COASY, CSF1R, CSK, CSNK1A1, CSNK1A1L, CSNK1D, CSNK1E, CSNK1G1, CSNK1G2,
CSNK1G3, CSNK2A1, CSNK2A2, DAPK1, DAPK2, DAPK3, DCAKD, DCLK1, DCLK2, DCLK3, DDR1, DDR2, DGKA, DGKB, DGKD, DGKE, DGKG, DGKH, DGKI, DGKK, DGKQ, DGKZ, DLG1, DLG2, DLG3,
DLG4, DLG5, DMPK, DOT1L, DSTYK, DYRK1A, DYRK1B, DYRK2, DYRK3, DYRK4, EGFR, EIF2AK1, EIF2AK2, EIF2AK3, EIF2AK4, ELN, ELP3, EPHA1, EPHA2, EPHA3, EPHA4, EPHA5, EPHA6, EPHA7, EPHA8,
EPHB1, EPHB2, EPHB3, EPHB4, ERBB2, ERBB4, ERF, ERN1, ERN2, EVI5L, F7B371, F7CFF5, FASN, FER, FES, FGFR1, FGFR2, FGFR3, FGR, FLT1, FLT3, FLT4, FNTA, FRK, FTCD,
FYN, G7N316, GAK, GCAT, GMPPA, GMPPB, GNPNAT1, GRK1, GRK2, GRK3, GRK6, GRK7, GSK3A, GSK3B, GUK1, HCK, HIPK1, HIPK2, HIPK3, HIPK4, HOGA1, HOOK3, HTT, HUNK, IGF1R,
IKBKB, INSR, INSRR, IRAK1, ITK, JAK1, JAK2, JAK3, KALRN, KAT14, KAT2A, KAT2B, KDR, KIT, KMT5A, KSR1, KSR2, LATS1, LATS2, LCK, LMTK1, LMTK2, LMTK3, LOC106992273, LOC114669853,
LOC114675624, LOC114680148, LOC717978, LRGUK, LRRK2, LTK, LYN, MAGI1, MAGI2, MAGI3, MAK, MAP2K1, MAP2K2, MAP2K3, MAP2K4, MAP2K5, MAP2K6, MAP2K7, MAP3K1, MAP3K10, MAP3K11, MAP3K12, MAP3K13, MAP3K14, MAP3K15,
MAP3K19, MAP3K20, MAP3K21, MAP3K4, MAP3K5, MAP3K6, MAP3K7, MAP3K8, MAP3K9, MAP4K4, MAPK1, MAPK10, MAPK3, MAPK4, MAPK6, MAPK7, MAPK8, MAPK9, MAPKAPK2, MAPKAPK3, MAPKAPK5, MARK1, MARK2, MARK3, MARK4,
MAST1, MAST2, MAST3, MAST4, MASTL, MATK, MCAT, MELK, MERTK, MET, MINK1, MKNK1, MKNK2, MOK, MOS, MPP1, MPP2, MPP3, MPP4, MPP7, MST1R, MTOR, MTR, MUSK, MYLK,
MYLK2, MYLK3, MYLK4, MYO3B, NAA10, NAA11, NAA20, NAA30, NAA40, NAA50, NAA60, NAA80, NAGS, NAT10, NAT14, NAT16, NAT8, NAT9, NATD1, NEK1, NEK10, NEK11, NEK2, NEK3, NEK4,
NEK5, NEK6, NEK7, NEK8, NEK9, NIM1K, NLK, NRK, NTRK1, NTRK2, NTRK3, NUAK1, NUAK2, OBSCN, PAK1, PAK2, PAK3, PALS1, PALS2, PARP1, PARP10, PARP11, PARP12, PARP14, PARP15,
PARP16, PARP2, PARP3, PARP4, PARP6, PARP8, PARP9, PASK, PBK, PDGFRA, PDGFRB, PDIK1L, PDK1, PDK2, PDK3, PDK4, PDPK1, PEAK1, PHKG1, PHKG2, PI4K2A, PI4K2B, PI4KA, PI4KB, PIGG,
PIGN, PIK3C2A, PIK3C2B, PIK3C2G, PIK3C3, PIK3CA, PIK3CB, PIK3CD, PIK3CG, PIK3R4, PIKFYVE, PIM1, PIM2, PIM3, PINK1, PIP4K2A, PIP4K2B, PIP4K2C, PIP5K1A, PIP5K1B, PIP5K1C, PIP5KL1, PKM, PKMYT1, PKN1,
PKN2, PKN3, PLK1, PLK2, PLK3, PLK4, PLK5, PNCK, PRAG1, PRKAA1, PRKAA2, PRKACA, PRKACB, PRKACG, PRKCA, PRKCB, PRKCD, PRKCE, PRKCG, PRKCH, PRKCI, PRKCQ, PRKCZ, PRKD1, PRKD2,
PRKD3, PRKDC, PRKG1, PRKG2, PRKX, PRP4K, PSKH1, PTAR1, PTK2, PTK2B, PTK6, PTK7, RABGGTA, RAF1, RET, RIPK1, RIPK2, RIPK3, RIPK4, ROCK1, ROCK2, ROR1, ROR2, ROS1, RPS6KA1,
RPS6KA2, RPS6KA3, RPS6KA4, RPS6KA5, RPS6KA6, RPS6KB1, RPS6KB2, RSKR, RYK, SAT1, SAT2, SATL1, SBK1, SBK2, SBK3, SEPSECS, SETD7, SETDB1, SGK1, SGK2, SGK3, SIK1, SIK2, SIK3, SLK,
SMG1, SMS, SMYD3, SNRK, SPEG, SPHK1, SPHK2, SPTLC2, SPTLC3, SRC, SRM, SRMS, SRPK1, SRPK2, SRPK3, STK10, STK11, STK16, STK17A, STK17B, STK32A, STK32B, STK32C, STK33, STK35,
STK36, STK38, STK38L, STK40, STT3A, STYK1, SUV39H1, SUV39H2, SYK, TAOK1, TAOK2, TAOK3, TEC, TEK, TERT, TESK1, TESK2, TGFBR1, TGFBR2, TIE1, TIPARP, TJP1, TJP2, TJP3, TKFC,
TLK1, TLK2, TNIK, TNK1, TNK2, TNKS, TNKS2, TP53RK, TRIM28, TRIO, TRMU, TRPT1, TRRAP, TSR3, TSSK2, TSSK6, TTC12, TTK, TTN, TYK2, TYRO3, ULK1, ULK2, ULK3, VPS35,
VRK1, VRK2, WEE1, WEE2, WNK1, WNK2, WNK3, WNK4, YES1, ZAP70, ZC3HAV1, ZNF346
